# ZNF32-AS3

Organism: Homo sapiens
Source: Enrichr library lncHUB lncRNA Co-Expression
Set type: genes whose expression correlates most with the named gene across public RNA-seq samples
Resource: https://amp.pharm.mssm.edu/lnchub/

Genes (100):
- KIFBP (kinesin family binding protein)
- AMER2 (APC membrane recruitment protein 2)
- DLGAP1 (DLG associated protein 1)
- ADAM22 (ADAM metallopeptidase domain 22)
- PEA15 (proliferation and apoptosis adaptor protein 15)
- ZMYND11 (zinc finger MYND-type containing 11)
- DCTN4 (dynactin subunit 4)
- TSPYL4 (TSPY like 4)
- ZNF555 (zinc finger protein 555)
- ZNF510 (zinc finger protein 510)
- ZNF711 (ZFX family zinc finger ZNF711)
- NTRK3 (neurotrophic receptor tyrosine kinase 3)
- CDH20 (cadherin 20)
- OLIG2 (oligodendrocyte transcription factor 2)
- DNM3 (dynamin 3)
- KIF3A (kinesin family member 3A)
- ZEB1 (zinc finger E-box binding homeobox 1)
- RUFY3 (RUN and FYVE domain containing 3)
- RFTN2 (raftlin family member 2)
- CADM2 (cell adhesion molecule 2)
- NCAM2 (neural cell adhesion molecule 2)
- GRIA2 (glutamate ionotropic receptor AMPA type subunit 2)
- SCD5 (stearoyl-CoA desaturase 5)
- CDH10 (cadherin 10)
- GRIK4 (glutamate ionotropic receptor kainate type subunit 4)
- FAM120C (family with sequence similarity 120 member C)
- SLC25A26 (solute carrier family 25 member 26)
- LRIG1 (leucine rich repeats and immunoglobulin like domains 1)
- ATP6V1G2 (ATPase H+ transporting V1 subunit G2)
- TBC1D12 (TBC1 domain family member 12)
- NAP1L3 (nucleosome assembly protein 1 like 3)
- GRIA3 (glutamate ionotropic receptor AMPA type subunit 3)
- RAP2A (RAP2A, member of RAS oncogene family)
- USP46 (ubiquitin specific peptidase 46)
- PHYHIPL (phytanoyl-CoA 2-hydroxylase interacting protein like)
- SEPTIN3 (septin 3)
- GRIA4 (glutamate ionotropic receptor AMPA type subunit 4)
- OPHN1 (oligophrenin 1)
- SPIN3 (spindlin family member 3)
- SRGAP3 (SLIT-ROBO Rho GTPase activating protein 3)
- FAM110B (family with sequence similarity 110 member B)
- FCHSD2 (FCH and double SH3 domains 2)
- ZNF501 (zinc finger protein 501)
- RUFY2 (RUN and FYVE domain containing 2)
- GPM6A (glycoprotein M6A)
- NCAM1 (neural cell adhesion molecule 1)
- ZNF843 (zinc finger protein 843)
- APC (APC regulator of Wnt signaling pathway)
- NRXN1 (neurexin 1)
- CXXC4 (CXXC finger protein 4)
- KCNJ9 (potassium inwardly rectifying channel subfamily J member 9)
- TMOD2 (tropomodulin 2)
- RTL6 (retrotransposon Gag like 6)
- DNAJC18 (DnaJ heat shock protein family (Hsp40) member C18)
- TNR (tenascin R)
- RBSN (rabenosyn, RAB effector)
- KCND2 (potassium voltage-gated channel subfamily D member 2)
- ADGRL3 (adhesion G protein-coupled receptor L3)
- ZNF25 (zinc finger protein 25)
- ASTN1 (astrotactin 1)
- SHISA7 (shisa family member 7)
- MAPT (microtubule associated protein tau)
- MTCL3 (MTCL family member 3)
- NFIX (nuclear factor I X)
- DENND5A (DENN domain containing 5A)
- SALL2 (spalt like transcription factor 2)
- LRRC4C (leucine rich repeat containing 4C)
- TTC3 (tetratricopeptide repeat domain 3)
- EPHB1 (EPH receptor B1)
- KIF1B (kinesin family member 1B)
- SYT11 (synaptotagmin 11)
- RRAGB (Ras related GTP binding B)
- EXD2 (exonuclease 3'-5' domain containing 2)
- MAP2 (microtubule associated protein 2)
- TCF12 (transcription factor 12)
- LHFPL3 (LHFPL tetraspan subfamily member 3)
- GALNT13 (polypeptide N-acetylgalactosaminyltransferase 13)
- DSCAML1 (DS cell adhesion molecule like 1)
- SPHKAP (SPHK1 interactor, AKAP domain containing)
- DRP2 (dystrophin related protein 2)
- ADGRB3 (adhesion G protein-coupled receptor B3)
- TRIM23 (tripartite motif containing 23)
- TLCD5 (TLC domain containing 5)
- KBTBD6 (kelch repeat and BTB domain containing 6)
- DSCAM (DS cell adhesion molecule)
- LRRTM2 (leucine rich repeat transmembrane neuronal 2)
- ARHGEF9 (Cdc42 guanine nucleotide exchange factor 9)
- CLASP2 (cytoplasmic linker associated protein 2)
- PTPN11 (protein tyrosine phosphatase non-receptor type 11)
- NLGN2 (neuroligin 2)
- LRRN1 (leucine rich repeat neuronal 1)
- ZDHHC22 (zDHHC palmitoyltransferase 22)
- FAM168A (family with sequence similarity 168 member A)
- GRID2 (glutamate ionotropic receptor delta type subunit 2)
- WASF3 (WASP family member 3)
- MATR3 (matrin 3)
- ATAT1 (alpha tubulin acetyltransferase 1)
- LRRTM3 (leucine rich repeat transmembrane neuronal 3)
- ZFP2 (ZFP2 zinc finger protein)
- ZNF425 (zinc finger protein 425)
